Organism: Homo sapiens
Source: Enrichr library GO Biological Process 2026
Set type: genes annotated to a Gene Ontology biological process
Resource: http://www.geneontology.org/

Genes (13):
ENPP7, GLTP, ORMDL1, ORMDL2, ORMDL3, PAQR4, PLA2G6, PRKCD, SAMD8, SGMS1, SIRT3, SPHK1, SPHK2

Set: Regulation of Ceramide Biosynthetic Process (GO:2000303)
